GOBP_POSITIVE_REGULATION_OF_TOLL_LIKE_RECEPTOR_4_SIGNALING_PATHWAY
Mus musculus, MSigDB 2026.2.Mm, GO biological process

positive regulation of toll-like receptor 4 signaling pathway

Exact source: GO:0034145

Members (16):
- Wdfy1 (WD repeat and FYVE domain containing 1)
- Lbp (lipopolysaccharide binding protein)
- Hmgb1 (high mobility group box 1)
- Nr1h3 (nuclear receptor subfamily 1, group H, member 3)
- Ifi35 (interferon-induced protein 35)
- Cd14 (CD14 antigen)
- F2rl1 (F2R like trypsin receptor 1)
- Lyn (Lyn proto-oncogene, Src family tyrosine kinase)
- Znrf1 (zinc and ring finger 1)
- Peli1 (pellino 1)
- Ltf (lactotransferrin)
- Ptpn22 (protein tyrosine phosphatase, non-receptor type 22 (lymphoid))
- Ninj1 (ninjurin 1)
- Tirap (toll-interleukin 1 receptor (TIR) domain-containing adaptor protein)
- Cd36 (CD36 molecule)
- Ticam2 (TIR domain containing adaptor molecule 2)
